Curated gene-disease associations, Comparative Toxicogenomics Database
Organism: Homo sapiens

Spastic Paraplegia-50, Autosomal Recessive: AP4M1 (OMIM 612936)
Spastic ataxia Charlevoix-Saguenay type: SACS (OMIM 270550)
Spastic paraplegia 10, autosomal dominant: KIF5A (OMIM 604187)
Spastic paraplegia 11, autosomal recessive: SPG11 (OMIM 604360)
Spastic paraplegia 12, autosomal dominant: RTN2 (OMIM 604805)
Spastic paraplegia 13, autosomal dominant: HSPD1 (PMID 18571143)
Spastic paraplegia 15, autosomal recessive: ZFYVE26 (OMIM 270700)
Spastic paraplegia 17: BSCL2 (OMIM 270685)
Spastic paraplegia 2, X-linked: PLP1 (OMIM 312920)
Spastic paraplegia 20, autosomal recessive: SPART (OMIM 275900)
Spastic paraplegia 23: DSTYK (OMIM 270750)
Spastic paraplegia 26, autosomal recessive: B4GALNT1 (OMIM 609195)
Spastic paraplegia 3, autosomal dominant: ATL1 (OMIM 182600)
Spastic paraplegia 4, autosomal dominant: SPAST (OMIM 182601)
Spastic paraplegia 6, autosomal dominant: NIPA1 (OMIM 600363)
Spastic paraplegia 9, autosomal dominant: ALDH18A1 (OMIM 601162)
Specific Granule Deficiency: CEBPE (PMID 28369034); SMARCD2 (PMID 28369034, 28369036)
Speech Disorders: GRIN2A (PMID 23933820); MFSD2A (PMID 26005865); TTPA (PMID 10896705)
Spermatogenic Failure 7: CATSPER1 (OMIM 612997); CATSPER2 (OMIM 612997); STRC (OMIM 612997)
Spherocytosis, Type 1: ANK1 (OMIM 182900)
Spherocytosis, Type 3: SPTA1 (OMIM 270970)
Spherocytosis, Type 4: SLC4A1 (OMIM 612653)
Spherocytosis, Type 5: EPB42 (OMIM 612690)
Spina Bifida Cystica: CHRNA7 (PMID 22473653); GFAP (PMID 8422324)
Spinal Cord Compression: CCL2 (PMID 15135227); PLAT (PMID 12227717); TNF (PMID 15135227)
Spinal Cord Diseases: ADA (PMID 16325979); APP (PMID 11800653); MTHFR (PMID 16361298)
Spinal Cord Ischemia: PARP1 (PMID 15696051)
Spinal Curvatures: IFT122 (PMID 20493458)
Spinal Muscular Atrophies of Childhood: DYNC1H1 (OMIM 158600); SMN1 (PMID 17924536); SMN2 (OMIM 253400)
Spinal Muscular Atrophy, Distal, Autosomal Recessive, 4: PLEKHG5 (OMIM 611067)
Spinal Muscular Atrophy, Distal, Congenital Nonprogressive: TRPV4 (PMID 20037588)
Spinal Muscular Atrophy, Distal, X-Linked 3: ATP7A (OMIM 300489)
Spinal Muscular Atrophy, Late-Onset, Finkel Type: VAPB (OMIM 182980)
Spinal muscular atrophy 4: SMN1 (OMIM 271150)
Spinal muscular atrophy with respiratory distress 1: IGHMBP2 (OMIM 604320)
Spinal muscular atrophy, Jerash type: SIGMAR1 (OMIM 605726)
Spinocerebellar Ataxia 10: ATXN10 (OMIM 603516)
Spinocerebellar Ataxia 11: TTBK2 (OMIM 604432)
Spinocerebellar Ataxia 12: PPP2R2B (OMIM 604326)
Spinocerebellar Ataxia 15: ITPR1 (PMID 22986007)
